optic lobe neuron
Drosophila melanogaster, FlyBase phenotype annotations (phenotypic class, or the anatomical structure affected)

Genes whose perturbation gives this phenotype (1):
- ssh (slingshot): ssh<1-11> (somatic clone) PMID:15572110; ssh<1-63> (somatic clone) PMID:15572110
